Pathway: VEGF signaling pathway
Species: Homo sapiens
Database: PANTHER Pathway, Enrichment Map gene sets
Identifier: P00056

Genes (61):
AKT1, ARAF, ARHGAP1, ARHGAP8, BRAF, CASP9, CRYAA, CRYAB, ETS1, HIF1A, HRAS, HSPB1, KDR, LPXN, MAP2K1, MAP2K2, MAPK1, MAPK14, MAPK3, MAPKAPK2, MAPKAPK3, NOS3, NRAS, PIK3C2A, PIK3C2B,
PIK3C3, PIK3CA, PIK3CB, PIK3CD, PIK3CG, PIK3R1, PIK3R2, PIK3R3, PLA2G4A, PLCG1, PLCG2, PRKCA, PRKCB, PRKCD, PRKCE, PRKCG, PRKCH, PRKCI, PRKCQ, PRKCZ, PRKD1, PRKD2, PRKD3, PRR5, PTK2,
PXN, RAC1, RAC2, RAC3, RAF1, SH2D2A, SHC2, SPHK1, SPHK2, TGFB1I1, VEGFA
